Organism: Homo sapiens
Source: Harmonizome dataset GeneRIF Biological Term Annotations
Set type: biological term
Association: gene-biological term associations from literature-supported statements describing functions of genes
Measurement: association by literature curation

Genes (48):
ABCB1, AKT1, APEX1, ATR, BRIP1, CHRM2, COL1A1, CPT2, CYP27B1, DCK, DHCR7, DNMT1, DNMT3B, DNMT3L, ENAM, FOXO3, HUS1, IFNG, IGF1, KCNJ5, LDLRAP1, MBD4, MIR29A, MTHFR, MTMR2,
NEIL1, NTHL1, PCNA, PITX2, POLB, POLG, POLH, POLK, POLL, POLQ, PPARG, RAD1, RAG1, RECQL4, RPA1, SIRT1, SOD1, SUMO1, TDG, TP53, UNG, XPA, XPC

Gene set: thymine
A pyrimidine nucleobase that is uracil in which the hydrogen at position 5 is replaced by a methyl group. (Chemical Entities of Biological Interest Ontology, CHEBI_17821)
